# agrin in postsynaptic differentiation

Organism: Homo sapiens
Source: Harmonizome dataset Biocarta Pathways
Set type: pathway
Association: protein-pathway associations from curated pathways
Measurement: association by literature curation

Genes (47):
- NRG2 (neuregulin 2)
- MAPK8 (mitogen-activated protein kinase 8)
- LAMA5 (laminin subunit alpha 5)
- LAMC1 (laminin subunit gamma 1)
- ITGB1 (integrin subunit beta 1)
- ACTA1 (actin alpha 1, skeletal muscle)
- LAMA1 (laminin subunit alpha 1)
- MUSK (muscle associated receptor tyrosine kinase)
- LAMB2 (laminin subunit beta 2)
- LAMA3 (laminin subunit alpha 3)
- MAPK3 (mitogen-activated protein kinase 3)
- EGFR (epidermal growth factor receptor)
- LAMA2 (laminin subunit alpha 2)
- CHRM1 (cholinergic receptor muscarinic 1)
- NRG1 (neuregulin 1)
- DMD (dystrophin)
- LAMA4 (laminin subunit alpha 4)
- SRC (SRC proto-oncogene, non-receptor tyrosine kinase)
- ARHGEF6 (Rac/Cdc42 guanine nucleotide exchange factor 6)
- CTTN (cortactin)
- DAG1 (dystroglycan 1)
- DVL1 (dishevelled segment polarity protein 1)
- GIT2 (GIT ArfGAP 2)
- LAMC2 (laminin subunit gamma 2)
- LAMC3 (laminin subunit gamma 3)
- RAC1 (Rac family small GTPase 1)
- PAK3 (p21 (RAC1) activated kinase 3)
- PAK2 (p21 (RAC1) activated kinase 2)
- PAK5 (p21 (RAC1) activated kinase 5)
- JUN (Jun proto-oncogene, AP-1 transcription factor subunit)
- PAK1 (p21 (RAC1) activated kinase 1)
- LAMB1 (laminin subunit beta 1)
- PTK2 (protein tyrosine kinase 2)
- LAMB3 (laminin subunit beta 3)
- MAPK1 (mitogen-activated protein kinase 1)
- CDC42 (cell division cycle 42)
- CHRNA1 (cholinergic receptor nicotinic alpha 1 subunit)
- NRG3 (neuregulin 3)
- PAK4 (p21 (RAC1) activated kinase 4)
- SP1 (Sp1 transcription factor)
- ITGA1 (integrin subunit alpha 1)
- AGRN (agrin)
- PXN (paxillin)
- PAK6 (p21 (RAC1) activated kinase 6)
- RAPSN (receptor associated protein of the synapse)
- UTRN (utrophin)
- ARHGEF7 (Rho guanine nucleotide exchange factor 7)

Link: http://cgap.nci.nih.gov/Pathways/BioCarta/h_agrPathway
